CAMK4 (calcium/calmodulin dependent protein kinase IV)
Homo sapiens, KEA3, PhosphoSitePlus 2021 library

Content: substrates from PhosphoSitePlus

Substrates (8):
CAMK2A, STMN1, RELA, PHB2, HDAC5, CREB1, NOVA2, HNRNPL
